# PMC9538974-JCB 202111137 TableS3.xlsx-AD16 EX527 Up Genes GO BP-Unnamed 79

Organism: Homo sapiens
Source: Enrichr library Rummagene signatures
Set type: gene sets mined from supplementary tables of open-access papers
Resource: https://rummagene.com/

Labelled up (19):
- GPNMB (glycoprotein nmb)
- NRP2 (neuropilin 2)
- IRS1 (insulin receptor substrate 1)
- ACTN1 (actinin alpha 1)
- STARD10 (StAR related lipid transfer domain containing 10)
- MATN2 (matrilin 2)
- SDC4 (syndecan 4)
- DLC1 (DLC1 Rho GTPase activating protein)
- ATP1A1 (ATPase Na+/K+ transporting subunit alpha 1)
- CDH4 (cadherin 4)
- ARRDC3 (arrestin domain containing 3)
- SREBF1 (sterol regulatory element binding transcription factor 1)
- BIN1 (bridging integrator 1)
- GFRA1 (GDNF family receptor alpha 1)
- BCR (BCR activator of RhoGEF and GTPase)
- MAVS (mitochondrial antiviral signaling protein)
- MAP2K2 (mitogen-activated protein kinase kinase 2)
- GDNF (glial cell derived neurotrophic factor)
- FAM20C (FAM20C golgi associated secretory pathway kinase)

Study: PMC9538974
